Gene group: CKLF like MARVEL transmembrane domain containing (CMTM)
Species: Homo sapiens
Database: HGNC gene groups
Identifier: HGNC group 978
Parent terms: subgroup of MARVEL domain containing

Members (8):
- CMTM1 (CKLF like MARVEL transmembrane domain containing 1)
- CMTM2 (CKLF like MARVEL transmembrane domain containing 2)
- CMTM3 (CKLF like MARVEL transmembrane domain containing 3)
- CMTM4 (CKLF like MARVEL transmembrane domain containing 4)
- CMTM5 (CKLF like MARVEL transmembrane domain containing 5)
- CMTM6 (CKLF like MARVEL transmembrane domain containing 6)
- CMTM7 (CKLF like MARVEL transmembrane domain containing 7)
- CMTM8 (CKLF like MARVEL transmembrane domain containing 8)
